# primary ovarian insufficiency 7

Organism: Xenopus laevis
Source: Alliance of Genome Resources disease annotations
Evidence codes: IEA electronic annotation

A primary ovarian insufficiency that has material basis in heterozygous mutation in the NR5A1 gene on chromosome 9q33.

Associated genes (2):
- nr5a1.L (nuclear receptor subfamily 5 group A member 1 L homeolog): implicated via orthology, IEA based on NR5A1 (Hsa)
- nr5a1.S (nuclear receptor subfamily 5 group A member 1 S homeolog): implicated via orthology, IEA based on NR5A1 (Hsa)

Identifier: DOID:0080864
Synonyms: POF7; premature ovarian failure 7
Parent terms: is a autosomal dominant disease; is a primary ovarian insufficiency
